lin-26 (Transcription factor lin-26)
Caenorhabditis elegans, TransmiR v3, literature

Activated microRNAs (3):
- cel-mir-236: PMID 18794350
- cel-mir-43: PMID 18794350
- cel-mir-72: PMID 18794350
